Organism: Homo sapiens
Source: Harmonizome dataset CCLE Cell Line Gene Mutation Profiles
Set type: cell line
Association: gene-cell line associations by mutation of gene in cell line
Measurement: gene mutation by hybrid capture sequencing

Genes (252):
AAK1, ABI1, ABL2, ACACA, ACACB, ACSL6, ACVR1C, ADAM12, ADAM28, ADAMTS20, ADGRB1, ADGRG4, AFF3, AKAP12, AKAP9, ALK, ALPK2, ANAPC5, AR, ARFGEF1, ARHGAP29, ARHGEF10, ARID1A, AXIN1, BAG4,
BAX, BCL11A, BCL3, BCL9, BICRA, BIRC5, BRD3, BRD4, BRDT, BRSK1, BRSK2, BTG1, BUB1, CAMK1D, CAMKK1, CDH11, CDK11B, CDK18, CDK19, CDK2, CDKN2A, CHD1, CHD5, CHD8, CLK2,
CLK3, CLTCL1, CNTN5, CREB3L2, CREBBP, CSNK1E, CTNNA2, CYP1B1, DAPK2, DDB2, DGKG, DOCK3, DST, DSTYK, DTX1, DXO, EDN1, EGF, EHBP1, EIF5A, EP300, EPHA10, EPHA4, EPHA5, EPHA6,
EPHA7, EPHB6, ERBB2, ERCC3, ERCC6, ERN1, ERN2, EXT1, FANCA, FANCI, FANCL, FGF20, FGFR3, FLI1, FLNA, FLNC, FLT1, FN1, FNBP1, FSCB, GADD45A, GLI2, GRIA3, GRIN2A, GUCY2C,
HDAC2, HDAC6, HECW1, HEPH, HIF1A, HMMR, HNRNPH1, HORMAD1, HSP90AB1, IL1RN, ILK, ING1, ITGB1, ITGB4, ITPR2, JAG2, JUND, KAT6B, KLK7, KMT2A, KTN1, LAMP1, LMTK3, LNX2, LRP1,
LRP1B, LRP6, MAF, MAK, MAML3, MAP2K6, MAP3K1, MAP3K10, MAP3K14, MAP3K3, MAP3K7, MAPK10, MAPK12, MAPK3, MAPKAPK3, MBIP, MCM4, MDM2, MECOM, MKNK1, MLLT3, MSH2, MSH3, MSH5, MSH6,
MTCL1, MYC, MYCN, MYH9, MYO3A, MYT1, NACA, NCAM1, NCOA3, NEK3, NEXMIF, NF1, NFATC1, NFIA, NLRP1, NLRP3, NPAT, NPM1, NR1H2, NRK, NSD2, NTSR1, NUP98, NYNRIN, OMD,
OSR1, PAK2, PAK3, PASK, PAX3, PCM1, PDE4DIP, PDGFRB, PDZRN4, PGR, PIK3C2B, PIK3C2G, PIK3CA, PIK3R1, PIK3R4, PLCG1, PLCG2, PLK2, PLK3, PMS1, PPP3CA, PRKAA2, PRKCA, PRKD3, PRKDC,
PRKG2, PRP4K, PTEN, PTK6, PTPRT, PXDN, RAF1, RBL1, RBPJ, RECQL4, RGS22, RHOH, RIMS2, RIOK2, ROBO2, ROCK1, ROR2, RPS6KC1, SACS, SEPTIN9, SLC14A1, SLK, SMAD4, SOCS3, SORL1,
SPEN, STAT1, STAT3, STK3, STK31, STK36, SULF2, TEC, TET1, TFRC, TGFBR2, TIAM1, TP53, TRIM28, TRIM36, TSSK2, TTBK1, TTK, TTN, URB2, VDR, VEGFC, VPS13B, VRK3, WDHD1,
WNK4, XPA

Gene list: EFO27
Human ovary adenocarcinoma cell line; established from the solid omental metastasis of a mucinous papillary adenocarcinoma of the ovary of a 36-year-old woman in 1979. (BRENDA Tissue and Enzyme Source Ontology, BTO_0002033)
